Infant Acute Lymphoblastic Leukemia
Homo sapiens, DisGeNET, all sources

UMLS: C4054727
Class: Neoplastic Process

Score 0.1 to 0.3 (1):
KMT2A

Score below 0.1, mostly text-mined (51):
- MME (membrane metalloendopeptidase)
- NQO1 (NAD(P)H quinone dehydrogenase 1)
- MPO (myeloperoxidase)
- AFF4 (ALF transcription elongation factor 4)
- RUNX1T1 (RUNX1 partner transcriptional co-repressor 1)
- CD19 (CD19 molecule)
- CDK6 (cyclin dependent kinase 6)
- FLT3 (fms related receptor tyrosine kinase 3)
- AFF1 (ALF transcription elongation factor 1)
- TRBV20OR9-2 (T cell receptor beta variable 20/OR9-2 (non-functional))
- HRX (Hyperreflexia)
- ANXA2 (annexin A2)
- FAS (Fas cell surface death receptor)
- CD38 (CD38 molecule)
- CDKN2A (cyclin dependent kinase inhibitor 2A)
- CDKN2B (cyclin dependent kinase inhibitor 2B)
- CRYZ (crystallin zeta)
- DCK (deoxycytidine kinase)
- EIF4E (eukaryotic translation initiation factor 4E)
- ELAVL2 (ELAV like RNA binding protein 2)
- SLC29A1 (solute carrier family 29 member 1 (Augustine blood group))
- ETV6 (ETS variant transcription factor 6)
- FHIT (fragile histidine triad diadenosine triphosphatase)
- MNX1 (motor neuron and pancreas homeobox 1)
- HOXA9 (homeobox A9)
- IL7 (interleukin 7)
- JAK3 (Janus kinase 3)
- AFF3 (ALF transcription elongation factor 3)
- MCL1 (MCL1 apoptosis regulator, BCL2 family member)
- MEIS1 (Meis homeobox 1)
- MLLT1 (MLLT1 super elongation complex subunit)
- PON1 (paraoxonase 1)
- PPP1R1A (protein phosphatase 1 regulatory inhibitor subunit 1A)
- MAP2K7 (mitogen-activated protein kinase kinase 7)
- S100A1 (S100 calcium binding protein A1)
- S100A8 (S100 calcium binding protein A8)
- S100A9 (S100 calcium binding protein A9)
- S100B (S100 calcium binding protein B)
- SCT (secretin)
- SLC25A1 (solute carrier family 25 member 1)
- STAT3 (signal transducer and activator of transcription 3)
- SULT1A1 (sulfotransferase family 1A member 1)
- TERT (telomerase reverse transcriptase)
- TIMP1 (TIMP metallopeptidase inhibitor 1)
- MLLT10 (MLLT10 histone lysine methyltransferase DOT1L cofactor)
- ABCG2 (ATP binding cassette subfamily G member 2 (JR blood group))
- HDAC9 (histone deacetylase 9)
- ACIN1 (apoptotic chromatin condensation inducer 1)
- NUTM1 (NUT midline carcinoma family member 1)
- MIRLET7B (microRNA let-7b)
- ALL1 (Leukemia, acute lymphocytic, susceptibility to, 1)
